GO term: positive regulation of eosinophil migration
Species: Rattus norvegicus
Database: Gene Ontology annotations
Description: Any process that activates or increases the frequency, rate or extent of eosinophil migration.
Identifier: GO:2000418
Parent terms: is a positive regulation of leukocyte migration; is a regulation of eosinophil migration
Regulates: positively regulates eosinophil migration
Child terms with annotated genes: positive regulation of eosinophil chemotaxis (2)
Aspect: biological process
Evidence codes: IMP mutant phenotype; ISO sequence orthology

Genes annotated directly (3):
- Adam8 (ADAM metallopeptidase domain 8): involved in, ISO
- Ptgdr2 (prostaglandin D2 receptor 2): involved in, IMP PMID:12975488
- Ccl24 (C-C motif chemokine ligand 24): acts upstream of or within, ISO

Further genes annotated to more specific terms (2):
Il4, Dapk2
